Creutzfeldt-Jakob disease
Saccharomyces cerevisiae S288C, Alliance of Genome Resources disease annotations

A rare transmissible encephalopathy most prevalent between the ages of 50 and 70 years. Affected individuals may present with sleep disturbances, personality changes, ATAXIA; APHASIA, visual loss, weakness, muscle atrophy, MYOCLONUS, progressive dementia, and death within one year of disease onset. A familial form exhibiting autosomal dominant inheritance and a new variant CJD (potentially associated with ENCEPHALOPATHY, BOVINE SPONGIFORM) have been described. Pathological features include prominent cerebellar and cerebral cortical spongiform degeneration and the presence of PRIONS. (From N Engl J Med, 1998 Dec 31;339(27))

Identifier: DOID:11949
Synonyms: CJD; Creutzfeldt Jacob Disease; Creutzfeldt Jacob syndrome; Creutzfeldt-Jakob syndrome; familial Creutzfeldt Jakob disease; familial Creutzfeldt-Jakob diseases
Parent terms: is a dementia; is a prion disease
Evidence codes: IEA electronic annotation

Associated genes (3):
- IKS1 (protein kinase IKS1): implicated via orthology, IEA based on EIF2AK2 (Hsa)
- SSO1 (syntaxin): implicated via orthology, IEA based on STX1A (Hsa)
- SSO2 (syntaxin): implicated via orthology, IEA based on STX1A (Hsa)
